# ZNF639 (zinc finger protein 639)

Organism: Homo sapiens
Source: ChEA3, GTEx co-expression library
Content: the 300 genes whose expression follows the factor's most closely across GTEx samples

Co-expressed genes (300):
ZNF322, TYW3, PURA, RWDD1, BMPR1A, PCGF6, C11orf58, UBE2Q2, FERMT2, MSRB3, MBNL1, RSL24D1, ESD, FAM20B, COPS2, ZC3H7A, VEZF1, PCNP, DEK, ANO6, TSTD3P, OPN1SW, SEC23A, TWSG1, GINM1,
ZEB1, SBDS, STXBP4, TOR1AIP1, IMMP2L, CDC73, RAP1A, RDH14, ZNF148, TAF5L, ENY2, ANAPC10, ZNF354C, RAB23, PITPNB, CLIC4, CFAP97, AIMP1, METTL5, SBDSP1, DIP2C, DDX50, PRKG1, BPNT2, ESYT2,
ROCK1, BAG2, PAIP1, CAPZA2, PRIMPOL, ICE1, HDX, CALD1, VCL, SELENOM, LARP7, RFXAP, MBNL1-AS1, EOGT, OSTM1, USP16, ATRX, PALLD, DORIP1, ZFHX3, SCMH1, ATG5, PDZRN3, SMAD4, SGCB,
POLR1F, SYDE1, CAPN7, TIGD7, PRKRA, IPO7, ZSCAN21, ZBTB8A, MMGT1, ZNF527, LSM14A, NFYB, SPEG, TTC33, UBR1, CPED1, TAB2, TPM2, LPP, NDUFAF2, ZNF84, ITGB1, TGFB1I1, RBPMS, HMGN4,
CHURC1, PPP1CB, KANK2, CCDC107, SORBS1, SETBP1, CCDC50, XPA, KLHL20, TTF1, CASP8AP2, EEF1AKMT1, TMEM47, AKT3, C5orf24, SSPN, TRAPPC14, ZNF197, DNAJC13, TBC1D1, AIDA, ANGPTL1, MAP3K20, ERCC6L2, LMOD1,
WWTR1, RSF1, HECTD2, ADH5, ABCB10, CTF1, SLMAP, KATNB1, MYL9, CSPG4, TCEA1, CRTC3, POLK, PARVA, VEZT, CWC22, PPP1R12B, PGAP2, PPP1R12A, METTL24, TLN1, PPP2R5E, RAB30-DT, SPIN2B, PKD2,
KRR1, PRDM11, ZNF790, ZNF70, NSRP1, ZNF501, MINK1, FAM133B, SLC25A32, UGGT2, MARK2, CZIB, ALKBH8, GPC4, SERF1A, DIMT1, UTP23, AP1B1, ACTN1, LDLRAD2, CSDE1, CLCC1, LRRFIP1, ZNF568, TNS1,
FHL1, NME7, KCTD18, WBP4, POLR2M, MIB1, MBTPS2, DDX19A, DSTN, TIMM23B, TSTD2, ALDH1B1, BMI1, ZNF649, ZNF644, ZXDA, LATS2, SMARCE1, ZNF383, PRXL2C, RO60, ENAH, SETD7, ZBTB38, MYOCD,
HMGN3-AS1, MCPH1, PIK3CA, KCNMB1, TCEAL1, SRF, RNF180, HACD1, FAT4, LYSMD3, ZNG1B, ARMC1, ITGA1, FLNA, ZNF880, MAPK13, MTCP1, CDC27, ILK, GNPDA2, PABPC5, SVIL, MXRA7, DNAJC8, PDGFC,
PDE5A, RALGAPA1P1, MED21, SOCS4, MTX3, ZMYND11, RBM27, COX11, SMAD9, SPART, UFSP2, PCDHB12, ZNF620, ARHGAP10, BAZ1B, TECR, TOP6BL, ARRDC1, NSMCE2, NEXN, LRCH2, ACVR1, ARL13B, LSM1, MAP7D3,
MPDZ, CHRAC1, SPOP, DIXDC1, PPIG, USP34, ZNF71, PRORSD1P, ZBTB10, RAB3GAP1, ZFAND1, MTDH, ENOX2, MYH11, DHX29, SYNPO2, SRFBP1, THAP1, PLEKHA3, UBXN2A, KCTD10, KIF13A, REEP3, RMP64, TRAM2-AS1,
STRN3, TAF9B, EID1, ROCK2, HCG11, CFL2, KCNQ4, FAM185A, SH3BGRL, SPTBN2, RNF44, ZNF17, INTS12, JPH2, KCNMA1, TAGLN, RSU1, CWF19L2, CCDC102A, DMD, ARL14EP, RAP2C-AS1, HYKK, MNAT1, UTP14C
